Organism: Homo sapiens
Source: DisGeNET, all sources
Class: Disease or Syndrome

Score below 0.1, mostly text-mined (22):
TG, APOE, SLC5A5, TSHR, VEGFA, BRAF, DIO1, DIO2, FABP7, MTOR, HIF1A, RBPJ, KDR, MAP1B, NOTCH1, NRCAM, SLC26A4, RET, TFF3, NKX2-1, TNF, DLL1

Disease: Iodine deficiency syndrome
UMLS: C0342199
